# isocitrate metabolic process

Organism: Dictyostelium discoideum
Source: Gene Ontology annotations
Aspect: biological process
Evidence codes: IBA biological aspect of ancestor; IEA electronic annotation; ISS sequence or structural similarity

The chemical reactions and pathways involving isocitrate, the anion of isocitric acid, 1-hydroxy-1,2,3-propanetricarboxylic acid. Isocitrate is an important intermediate in the TCA cycle and the glycoxylate cycle.

Genes annotated directly (4):
- idhA (isocitrate dehydrogenase (NAD+)): involved in, ISS; IBA
- idhB (isocitrate dehydrogenase (NAD+)): involved in, ISS; IBA
- idhC (isocitrate dehydrogenase (NADP+)): acts upstream of or within, ISS | involved in, IEA; ISS; IBA
- idhM (isocitrate dehydrogenase (NADP+)): involved in, IEA; ISS; IBA

Identifier: GO:0006102
Synonyms: isocitrate metabolism
Parent terms: is a tricarboxylic acid metabolic process; is a secondary alcohol metabolic process
